# germ cell cytoplasmic morphology variant

Organism: Caenorhabditis elegans
Source: WormBase phenotype annotations
Further genes annotated only to more specific terms: 320

Any variation in the composition or structure of the contents within a germ cell, excluding the plasma membrane and nucleus, compared to control. Germ cells include sperm, oocytes, and their precursors.

Genes whose perturbation gives this phenotype (7):
- epg-2 (Ectopic P granules protein 2): (allele) WBPaper00036384
- epg-3 (Ectopic P granules protein 3;Transmembrane protein 49): (allele) WBPaper00036384
- epg-4 (Ectopic P granules protein 4): (allele) WBPaper00036384
- epg-5 (Ectopic P granules protein 5): (allele) WBPaper00036384
- R10H10.3 (CUB domain-containing protein): (allele) WBPaper00002181
- spe-26 (Spermatocyte protein spe-26): (allele) WBPaper00002181
- tpxl-1 (TPX2 domain-containing protein): (allele) WBPaper00036384

Identifier: WBPhenotype:0001300
Parent terms: is a germ cell morphology variant; is a cell component morphology variant
Child terms with annotated genes: P granule abnormal (62); cytoplasmic processing body variant (265); P granule number abnormal (2)
